Organism: Homo sapiens
Source: miEAA, MNDR precursor

microRNAs (9):
- hsa-mir-149
- hsa-mir-15a
- hsa-mir-200c
- hsa-mir-32
- hsa-mir-345
- hsa-mir-452
- hsa-mir-489
- hsa-mir-589
- hsa-mir-744

microRNA set: Williams syndrome
